GMP salvage
Danio rerio, Gene Ontology annotations

Any process which produces guanosine monophosphate from derivatives of it, without de novo synthesis.

Identifier: GO:0032263
Parent terms: is a GMP biosynthetic process; is a purine ribonucleotide salvage
Aspect: biological process
Evidence codes: IBA biological aspect of ancestor

Genes annotated directly (1):
- prtfdc1a (phosphoribosyl transferase domain containing 1a): involved in, IBA
